regulation of insulin secretion involved in cellular response to glucose stimulus
Rattus norvegicus, Gene Ontology annotations

Any process that modulates the frequency, rate or extent of the regulated release of insulin that contributes to the response of a cell to glucose.

Identifier: GO:0061178
Synonyms: regulation of insulin secretion in response to glucose
Parent terms: is a regulation of insulin secretion; is a regulation of cellular localization
Regulates: regulates insulin secretion involved in cellular response to glucose stimulus
Child terms with annotated genes: positive regulation of insulin secretion involved in cellular response to glucose stimulus (62); negative regulation of insulin secretion involved in cellular response to glucose stimulus (21)
Aspect: biological process
Evidence codes: IEA electronic annotation; IMP mutant phenotype; ISO sequence orthology; ISS sequence or structural similarity

Genes annotated directly (8):
- Abca12 (ATP binding cassette subfamily A member 12): involved in, IEA; ISO
- Adcy5 (adenylate cyclase 5): involved in, ISS; ISO
- Cdk16 (cyclin-dependent kinase 16): involved in, ISS; ISO
- Kcnk16 (potassium two pore domain channel subfamily K member 16): involved in, IEA; ISO
- Nr1d1 (nuclear receptor subfamily 1, group D, member 1): involved in, ISS; ISO
- Piwil4 (piwi-like RNA-mediated gene silencing 4): involved in, IMP PMID:28711973
- Tgs1 (trimethylguanosine synthase 1): involved in, IMP PMID:37175791
- Tiam1 (TIAM Rac1 associated GEF 1): involved in, IMP PMID:18930714

Genes annotated directly: acts upstream of or within, ISO (12):
Birc5, Cacna1e, Hmgn3, Lrp5, Mir130a, Mir200a, Mir410, Myt1, Nrxn1, Prkce, Sidt2, Tcf7l2

Genes annotated directly: involved in, ISO (7):
- Brsk2 (BR serine/threonine kinase 2)
- Foxa2 (forkhead box A2)
- Nr1h4 (nuclear receptor subfamily 1, group H, member 4)
- Slc9b2 (solute carrier family 9 member B2)
- Sri (sorcin)
- Stxbp4 (syntaxin binding protein 4)
- Zbed6 (zinc finger, BED-type containing 6)

Shown not to apply (2):
- Ddrgk1 (DDRGK domain containing 1): involved in, IMP PMID:21494687
- Ufm1 (ubiquitin-fold modifier 1): involved in, IMP PMID:21494687

Further genes annotated to more specific terms (81):
- Abcc8 (ATP binding cassette subfamily C member 8)
- Abcg1 (ATP binding cassette subfamily G member 1)
- Adcy8 (adenylate cyclase 8)
- Adra2a (adrenoceptor alpha 2A)
- Agt (angiotensinogen)
- Aldoa (aldolase, fructose-bisphosphate A)
- Arrb1 (arrestin, beta 1)
- Atg7 (autophagy related 7)
- Bad (BCL2-associated agonist of cell death)
- Baiap3 (BAI1-associated protein 3)
- C1qtnf12 (C1q and TNF related 12)
- C2cd2l (C2CD2-like)
- Cacna1c (calcium voltage-gated channel subunit alpha1 C)
- Cacna1d (calcium voltage-gated channel subunit alpha1 D)
- Cacna2d1 (calcium voltage-gated channel auxiliary subunit alpha2delta 1)
- Cacng4 (calcium voltage-gated channel auxiliary subunit gamma 4)
- Camk2n1 (calcium/calmodulin-dependent protein kinase II inhibitor 1)
- Camp (cathelicidin antimicrobial peptide)
- Cartpt (CART prepropeptide)
- Crh (corticotropin releasing hormone)
- Crhr2 (corticotropin releasing hormone receptor 2)
- Dynll1 (dynein light chain LC8-type 1)
- Efna5 (ephrin A5)
- Eny2 (ENY2, transcription and export complex 2 subunit)
- Epha5 (EPH receptor A5)
- Fkbp1b (FKBP prolyl isomerase 1B)
- Fto (FTO, alpha-ketoglutarate dependent dioxygenase)
- Gcg (glucagon)
- Ghrl (ghrelin and obestatin prepropeptide)
- Gnas (GNAS complex locus)
- Gpld1 (glycosylphosphatidylinositol specific phospholipase D1)
- Gpr27 (G protein-coupled receptor 27)
- Gpr39 (G protein-coupled receptor 39)
- Gpr68 (G protein-coupled receptor 68)
- Gprc6a (G protein-coupled receptor, class C, group 6, member A)
- Hcfc1 (host cell factor C1)
- Hif1a (hypoxia inducible factor 1 subunit alpha)
- Hmgcr (3-hydroxy-3-methylglutaryl-CoA reductase)
- Jagn1 (jagunal vesicle mediated transporter 1)
- Kif5b (kinesin family member 5B)
- Klf7 (KLF transcription factor 7)
- Lepr (leptin receptor)
- Lrp1 (LDL receptor related protein 1)
- Map4k4 (mitogen-activated protein kinase kinase kinase kinase 4)
- Mlxipl (MLX interacting protein-like)
- Mpc2 (mitochondrial pyruvate carrier 2)
- Mrgpre (MAS related GPR family member E)
- Mup4l1 (major urinary protein 4 like 1)
- Myh9 (myosin, heavy chain 9)
- Nadk (NAD kinase)
- Ncoa6 (nuclear receptor coactivator 6)
- Ndufaf2 (NADH:ubiquinone oxidoreductase complex assembly factor 2)
- Nmu (neuromedin U)
- Nmur1 (neuromedin U receptor 1)
- Osbp (oxysterol binding protein)
- Oxct1 (3-oxoacid CoA transferase 1)
- Pde1c (phosphodiesterase 1C)
- Pde3b (phosphodiesterase 3B)
- Pde4c (phosphodiesterase 4C)
- Pde8b (phosphodiesterase 8B)
- Pdx1 (pancreatic and duodenal homeobox 1)
- Pim3 (Pim-3 proto-oncogene, serine/threonine kinase)
- Pla2g6 (phospholipase A2 group VI)
- Ppard (peroxisome proliferator-activated receptor delta)
- Ppp3cb (protein phosphatase 3 catalytic subunit beta)
- Prkn (parkin RBR E3 ubiquitin protein ligase)
- Ptpmt1 (protein tyrosine phosphatase, mitochondrial 1)
- Rac1 (Rac family small GTPase 1)
- Rfx6 (regulatory factor X, 6)
- RT1-Db1 (RT1 class II, locus Db1)
- Sirt1 (sirtuin 1)
- Slc25a12 (solute carrier family 25 member 12)
- Slc2a2 (solute carrier family 2 member 2)
- Stx4 (syntaxin 4)
- Sybu (syntabulin)
- Tbc1d1 (TBC1 domain family member 1)
- Trpa1 (transient receptor potential cation channel, subfamily A, member 1)
- Trpm4 (transient receptor potential cation channel, subfamily M, member 4)
- Trpm5 (transient receptor potential cation channel, subfamily M, member 5)
- Ucp2 (uncoupling protein 2)
- Vsnl1 (visinin-like 1)
